Relations of Homo sapiens IRS4 in curated interaction databases, through Pathway Commons

IRS4 interacts with AARSD1 (IntAct/BioGRID) [PMID 25036637]; ACE2 (BioGRID) [PMID 36057605]; ACTC1 (BioGRID) [PMID 30890647]; AGR2 (BioGRID) [PMID 30575818]; AGRN (BioGRID) [PMID 29872149]; AKAP8L (IntAct/BioGRID) [PMID 25036637]; ALK (IntAct/BioGRID) [PMID 14968112]; AMBRA1 (BioGRID) [PMID 30166453]; ANKRD55 (BioGRID) [PMID 31620119]; ARAF (BioGRID) [PMID 29777862]; ARF6 (BioGRID) [PMID 34079125]; ARHGAP24 (BioGRID) [PMID 36168627]; ARMC5 (BioGRID) [PMID 35687106]; ASXL1 (BioGRID) [PMID 36180891]; ATXN3 (BioGRID) [PMID 30455355]; AURKA (BioGRID) [PMID 23443559]; AURKB (BioGRID) [PMID 23443559]; BAP1 (BioGRID) [PMID 35446349]; BIN1 (IntAct/BioGRID) [PMID 25036637]; BIRC3 (BioGRID) [PMID 30948266]; BRD4 (BioGRID) [PMID 31239290]; BRD7 (BioGRID) [PMID 30940648]; C11orf52 (BioGRID) [PMID 34079125]; C1QBP (IntAct) [PMID 28565870]; C9orf78 (BioGRID) [PMID 35241646].
IRS4 interacts with CACYBP (IntAct/BioGRID) [PMID 25036637]; CALU (IntAct/BioGRID) [PMID 25036637]; CAPZB (BioGRID) [PMID 35271311]; CAV1 (BioGRID) [PMID 34079125]; CCDC8 (BioGRID) [PMID 24711643]; CCNF (BioGRID) [PMID 33729478, 36114006]; CDC34 (BioGRID) [PMID 29564676]; CDC42 (BioGRID) [PMID 31871319]; CDKN1A (BioGRID) [PMID 23443559]; CEP250 (BioGRID) [PMID 23443559]; CEP57 (BioGRID) [PMID 23443559]; CEP76 (BioGRID) [PMID 23443559]; CFTR (IntAct/BioGRID) [PMID 26618866, 36012204]; CIC (BioGRID) [PMID 29844126]; CLPB (IntAct/BioGRID) [PMID 25036637]; CLUAP1 (BioGRID) [PMID 29615496]; COPS5 (IntAct/BioGRID) [PMID 21145461]; COX15 (IntAct/BioGRID) [PMID 29128334]; CRK (IntAct/BioGRID/HPRD) [PMID 9614078, 11316748]; CRKL (BioGRID/HPRD) [PMID 9614078]; CRY1 (IntAct) [PMID 23133559]; CSAG2 (IntAct) [PMID 32761762]; CSAG3 (IntAct) [PMID 32761762]; CSNK1G2 (BioGRID) [PMID 30026872]; CSNK2A1 (BioGRID) [PMID 35271311].
IRS4 interacts with CSNK2A2 (BioGRID) [PMID 35271311]; CTSB (IntAct/BioGRID) [PMID 25036637]; CUL1 (IntAct/BioGRID) [PMID 21145461]; CUL2 (IntAct/BioGRID) [PMID 21145461]; CUL3 (IntAct/BioGRID) [PMID 21145461, 35563538]; CUL4B (IntAct/BioGRID) [PMID 21145461]; CXADR (BioGRID) [PMID 34079125]; DDRGK1 (BioGRID) [PMID 32160526, 32807901]; DDX3X (IntAct) [PMID 22810585]; DERL1 (BioGRID) [PMID 28137758]; DHFR2 (BioGRID) [PMID 34079125]; DIRAS3 (BioGRID) [PMID 34079125]; DLD (IntAct/BioGRID) [PMID 29128334]; DNAH17 (BioGRID) [PMID 25036637]; DNAJA2 (IntAct/BioGRID) [PMID 25036637]; DNAJA3 (IntAct/BioGRID) [PMID 25036637]; DUSP16 (IntAct/BioGRID) [PMID 28330616]; EBAG9 (BioGRID) [PMID 34079125]; EGFR (IntAct/BioGRID) [PMID 16273093, 24797263]; EGLN3 (BioGRID) [PMID 26972000]; EMD (BioGRID) [PMID 23443559]; ERBB2 (IntAct/BioGRID) [PMID 16273093]; FAM27E3 (IntAct/BioGRID) [PMID 25036637]; FBXL6 (BioGRID) [PMID 33568778]; FBXO7 (BioGRID) [PMID 27503909].
IRS4 interacts with FGFR4 (IntAct/BioGRID) [PMID 35384245]; FKBP5 (IntAct/BioGRID) [PMID 25036637]; FKBPL (IntAct) [PMID 25036637]; FLOT1 (BioGRID) [PMID 34079125]; FZR1 (BioGRID) [PMID 33306668]; G3BP1 (IntAct) [PMID 34901782]; G3BP2 (IntAct) [PMID 34901782]; GABRA1 (BioGRID) [PMID 36030824]; GATA4 (BioGRID) [PMID 35182466]; GBF1 (IntAct/BioGRID) [PMID 25036637]; GJA1 (BioGRID) [PMID 34079125]; GJD3 (BioGRID) [PMID 34079125]; GLDC (BioGRID) [PMID 34244482]; GPRASP2 (IntAct/BioGRID) [PMID 25036637]; GRB2 (BIND/IntAct/BioGRID/HPRD) [PMID 9553137, 15870689, 21706016]; GRWD1 (BioGRID) [PMID 29991511]; HAUS2 (BioGRID) [PMID 23443559]; HAX1 (BioGRID) [PMID 32877691]; HDAC1 (BioGRID) [PMID 34709266]; HDAC5 (BioGRID) [PMID 21081666]; HNF4A (BIND) [PMID 14988562]; HRAS (IntAct) [PMID 30194290]; HSF1 (BioGRID) [PMID 36339263]; HSF2 (IntAct) [PMID 25036637]; HSP90AA1 (IntAct/BioGRID/HPRD) [PMID 11912194, 21360678].
IRS4 interacts with HSPA1A (HPRD) [PMID 11912194]; HSPA1B (HPRD) [PMID 11912194]; HSPA4 (BioGRID) [PMID 11912194]; HSPA8 (IntAct/BioGRID) [PMID 29568061]; HSPB1 (IntAct/BioGRID) [PMID 25036637]; IGF1R (HPRD) [PMID 11316748]; ILK (IntAct/BioGRID) [PMID 23455922]; ITFG1 (BioGRID) [PMID 25437307]; JUN (IntAct) [PMID 25609649]; KATNIP (IntAct) [PMID 26714646]; KCNK3 (IntAct) [PMID 36012204]; KDF1 (BioGRID) [PMID 32239614]; KDM1A (BioGRID) [PMID 34709266]; KDM4C (BioGRID) [PMID 33558705]; KIF14 (BioGRID) [PMID 31586073]; KLF15 (IntAct/BioGRID) [PMID 35140242]; KLF16 (IntAct/BioGRID) [PMID 35140242]; KLF8 (IntAct/BioGRID) [PMID 35140242]; KRAS (IntAct/BioGRID) [PMID 30194290, 34079125]; LAMP1 (IntAct/BioGRID) [PMID 29568061, 34079125]; LAMP2 (BioGRID) [PMID 34079125]; LAMP3 (BioGRID) [PMID 34079125]; LAMTOR1 (BioGRID) [PMID 34079125]; LARP7 (BioGRID) [PMID 26725010]; LCK (BioGRID) [PMID 34079125].
IRS4 interacts with LGALS3BP (BioGRID) [PMID 23443559]; LGALS9 (BioGRID) [PMID 31995728]; LGR4 (BioGRID) [PMID 24639526]; LRRK2 (IntAct) [PMID 31046837]; LYN (BioGRID) [PMID 34079125]; MAGED1 (IntAct/BioGRID) [PMID 25036637]; MAGED2 (IntAct/BioGRID) [PMID 23443559, 25036637]; MAGEL2 (BioGRID) [PMID 28973533]; MAP1LC3A (IntAct/BioGRID) [PMID 20562859, 35044719]; MAP3K1 (IntAct) [PMID 14743216]; MAP4K1 (IntAct/BioGRID) [PMID 32707033]; MAPK6 (IntAct/BioGRID) [PMID 26972000]; MARCKS (BioGRID) [PMID 34079125]; MEX3C (IntAct) [PMID 22863774]; MIB1 (BioGRID) [PMID 31462741]; MLF1 (IntAct) [PMID 25036637]; MLF2 (IntAct) [PMID 25036637]; MTMR11 (IntAct/BioGRID) [PMID 27880917]; MTNR1A (IntAct/BioGRID/HPRD) [PMID 17215244, 26514267]; MTNR1B (IntAct/BioGRID/HPRD) [PMID 17215244, 26514267]; MYC (IntAct/BioGRID) [PMID 17314511, 30415952, 35013218]; MYCN (BioGRID) [PMID 35013218]; NAA40 (BioGRID) [PMID 33916271]; NDN (IntAct/BioGRID) [PMID 28973533, 32529326]; NEDD1 (BioGRID) [PMID 23443559].
IRS4 interacts with NEK4 (IntAct/BioGRID) [PMID 25798074]; NF2 (BioGRID) [PMID 26549023]; NFKB1 (IntAct) [PMID 25609649]; NINL (BioGRID) [PMID 26485645]; NISCH (IntAct/BioGRID/HPRD) [PMID 11912194, 25036637]; NMRAL1 (BioGRID) [PMID 31796584]; NPHP4 (IntAct/BioGRID) [PMID 26638075]; NPM1 (IntAct) [PMID 14968112]; NRAS (IntAct/BioGRID) [PMID 30194290]; NRBP2 (IntAct/BioGRID) [PMID 32707033]; NUDCD3 (IntAct) [PMID 25036637]; OCLN (BioGRID) [PMID 34079125]; OGT (BioGRID) [PMID 32994395]; OTUB1 (IntAct/BioGRID) [PMID 26752685]; OTUD3 (BioGRID) [PMID 31266968]; OTULIN (BioGRID) [PMID 37589075]; P4HA1 (IntAct/BioGRID) [PMID 25036637]; P4HA2 (IntAct/BioGRID) [PMID 25036637]; PAN2 (BioGRID) [PMID 23398456]; PARD3 (BioGRID) [PMID 34079125]; PCK1 (BioGRID) [PMID 21726808]; PDHA1 (IntAct/BioGRID) [PMID 29128334]; PHB1 (BioGRID) [PMID 27025967]; PHF21A (BioGRID) [PMID 34709266]; PHLPP1 (BioGRID) [PMID 24145035].
IRS4 interacts with PIK3CA (BioGRID/HPRD) [PMID 11912194, 33961781]; PIK3CB (BioGRID) [PMID 33961781]; PIK3R1 (IntAct/BioGRID/HPRD) [PMID 11912194, 18165436, 25036637, 33961781, 35271311]; PIK3R2 (IntAct/BioGRID) [PMID 25036637, 33961781, 35271311]; PIK3R3 (IntAct/BioGRID) [PMID 25036637, 33961781]; PINK1 (BioGRID) [PMID 21151955, 31300519]; PKHD1 (BioGRID) [PMID 34079125]; PKN3 (IntAct/BioGRID) [PMID 32707033]; PLCG1 (BioGRID) [PMID 18165436]; PLEKHA4 (BioGRID) [PMID 31091453]; PPEF1 (IntAct/BioGRID) [PMID 28330616]; PPP1R15A (IntAct) [PMID 29109149]; PPP2R1A (BioGRID) [PMID 23443559]; PPP2R2B (IntAct) [PMID 19156129]; PPP5C (IntAct/BioGRID) [PMID 25036637, 28330616]; PRKCZ (HPRD) [PMID 12774026]; PRKN (BioGRID) [PMID 32929329]; PRMT1 (BioGRID) [PMID 34728620]; PTEN (BioGRID) [PMID 15717329, 31685992]; PTGES3 (IntAct/BioGRID) [PMID 25036637]; PTGES3L-AARSD1 (IntAct/BioGRID) [PMID 25036637]; PTK6 (BIND) [PMID 15870689]; PTPN11 (HPRD) [PMID 12774026]; PTPN18 (IntAct/BioGRID) [PMID 27880917]; PTPN6 (HPRD) [PMID 12774026].
IRS4 interacts with RAB2A (BioGRID) [PMID 34079125]; RAB35 (BioGRID) [PMID 34079125]; RAB5A (BioGRID) [PMID 34079125]; RAB5C (BioGRID) [PMID 34079125]; RAC1 (BioGRID) [PMID 31871319]; RAC3 (BioGRID) [PMID 31871319]; RAF1 (IntAct/BioGRID) [PMID 25036637]; RB1CC1 (BioGRID) [PMID 34226595]; RC3H1 (BioGRID) [PMID 26170170, 30209976]; RC3H2 (BioGRID) [PMID 30209976]; RCN1 (IntAct/BioGRID) [PMID 25036637]; RCN2 (IntAct/BioGRID) [PMID 25036637]; RCOR1 (BioGRID) [PMID 34709266]; RECQL4 (BioGRID) [PMID 29229926]; RELA (IntAct) [PMID 14743216]; RHBDD1 (BioGRID) [PMID 36857408]; RHOA (BioGRID) [PMID 31871319]; RHOB (BioGRID) [PMID 31871319, 34079125]; RHOD (BioGRID) [PMID 31871319]; RHOF (BioGRID) [PMID 31871319]; RHOG (BioGRID) [PMID 31871319]; RHOH (BioGRID) [PMID 31871319]; RHOJ (BioGRID) [PMID 31871319]; RHOQ (BioGRID) [PMID 31871319]; RHOU (BioGRID) [PMID 31871319].
IRS4 interacts with RIN3 (IntAct/BioGRID) [PMID 32552912]; RIPK4 (IntAct/BioGRID) [PMID 26972000]; RMND5A (BioGRID) [PMID 29911972]; RND2 (BioGRID) [PMID 31871319]; RND3 (BioGRID) [PMID 31871319]; RNF126 (BioGRID) [PMID 26508657]; RNF41 (BioGRID) [PMID 28973533]; RNF43 (BioGRID) [PMID 34702444, 35676246]; RPS6KA2 (BioGRID) [PMID 31678930]; RUFY1 (BioGRID) [PMID 36282215]; SAV1 (IntAct/BioGRID) [PMID 24255178]; SFN (IntAct/BioGRID) [PMID 36931259]; SGTA (IntAct) [PMID 25036637]; SINHCAF (BioGRID) [PMID 22865885]; SIRT6 (BioGRID) [PMID 34244565]; SIRT7 (BioGRID) [PMID 22586326]; SKAP2 (BioGRID) [PMID 33961781]; SLC15A3 (IntAct/BioGRID) [PMID 30833792]; SLC16A11 (IntAct) [PMID 28666119]; SNAI1 (BioGRID) [PMID 29331416]; SOCS2 (BioGRID) [PMID 28883622]; SOCS6 (BioGRID/HPRD) [PMID 12052866, 28883622]; SOCS7 (HPRD) [PMID 12052866]; SPRTN (BioGRID) [PMID 33567341]; SSH1 (BioGRID) [PMID 25100728].
IRS4 interacts with STAU1 (BioGRID) [PMID 23125841]; STIP1 (IntAct/BioGRID) [PMID 25036637, 33239621]; STK32C (IntAct/BioGRID) [PMID 32707033]; STUB1 (BioGRID) [PMID 30026872]; STX4 (BioGRID) [PMID 34079125]; STX6 (BioGRID) [PMID 34079125]; STX7 (BioGRID) [PMID 34079125]; TBL1XR1 (IntAct/BioGRID) [PMID 25036637]; TERF1 (BioGRID) [PMID 20811636]; TERF2 (BioGRID) [PMID 20811636]; TESK2 (IntAct/BioGRID) [PMID 32707033]; TFCP2 (BioGRID) [PMID 31501420]; TGOLN2 (IntAct/BioGRID) [PMID 29568061]; TMEM17 (IntAct/BioGRID) [PMID 26638075]; TMEM216 (IntAct/BioGRID) [PMID 26638075]; TMEM41B (BioGRID) [PMID 30352685]; TNFRSF1B (IntAct) [PMID 14743216]; TNIP2 (BioGRID) [PMID 27609421]; TP53 (BioGRID) [PMID 23443559]; TP53BP2 (IntAct) [PMID 17965023]; TRIM25 (IntAct) [PMID 22810585]; TRIM28 (BioGRID) [PMID 25882849]; TRIM33 (BioGRID) [PMID 36261009]; TUBA1A (IntAct/BioGRID) [PMID 25036637, 27291054, 29568061]; TUBB3 (IntAct) [PMID 27291054].
IRS4 interacts with TUBB4A (IntAct/BioGRID) [PMID 25036637]; TUBB6 (IntAct/BioGRID) [PMID 25036637]; TUBG1 (BioGRID) [PMID 23443559]; TUBGCP3 (BioGRID) [PMID 23443559]; UBE2O (BioGRID) [PMID 36273042]; UBR5 (BioGRID) [PMID 32867711]; UBXN6 (BioGRID) [PMID 22337587]; UFL1 (BioGRID) [PMID 32807901]; UNC93B1 (IntAct/BioGRID) [PMID 30833792]; USP11 (BioGRID) [PMID 33567341]; USP14 (BioGRID) [PMID 30425250]; USP18 (BioGRID) [PMID 29285303]; USP9X (IntAct/BioGRID) [PMID 25036637]; VCP (BioGRID) [PMID 23443559]; WDR6 (IntAct/BioGRID/HPRD) [PMID 11912194, 25036637]; YAP1 (BioGRID) [PMID 31501420]; YES1 (IntAct) [PMID 35044719]; YWHAB (IntAct/BioGRID/HPRD) [PMID 11912194, 24255178, 25036637, 35271311, 36931259]; YWHAE (IntAct/BioGRID/HPRD) [PMID 11912194, 25036637, 36931259]; YWHAG (IntAct/BioGRID/HPRD) [PMID 15324660, 25036637, 35271311, 36931259]; YWHAH (IntAct/BioGRID) [PMID 25036637, 36931259]; YWHAQ (IntAct/BioGRID) [PMID 25036637, 36931259]; YWHAZ (IntAct/BioGRID/HPRD) [PMID 11912194, 25036637, 35271311, 36931259]; ZBTB2 (BioGRID) [PMID 33301849]; ZC3H18 (BioGRID) [PMID 29298432].
IRS4 interacts with ZFPL1 (BioGRID) [PMID 34079125]; ZNF516 (IntAct) [PMID 28947780]; ZNF598 (BioGRID) [PMID 28685749]; ZNF746 (BioGRID) [PMID 25315684].